modification-dependent protein binding
Rattus norvegicus, Gene Ontology annotations

Binding to a protein upon post-translation modification of the target protein.

Identifier: GO:0140030
Parent terms: is a protein binding
Child terms with annotated genes: polyubiquitin modification-dependent protein binding (56); phosphorylation-dependent protein binding (12); glycosylation-dependent protein binding (2); acetylation-dependent protein binding (2); methylation-dependent protein binding (3); ADP-D-ribose modification-dependent protein binding (7)
Aspect: molecular function
Evidence codes: IEA electronic annotation; IPI physical interaction; ISO sequence orthology

Genes annotated directly (3):
- Yeats2 (YEATS domain containing 2): enables, IEA; ISO
- Hspd1 (heat shock protein family D (Hsp60) member 1): enables, IPI with Dlst, Ogdh PMID:9811814
- Mllt3 (MLLT3, super elongation complex subunit): enables, IEA; ISO

Further genes annotated to more specific terms (82):
Zfand2b, Aplf, Mindy2, Xrcc1, Zranb3, Otud7b, Babam2, Brd2, Hdac6, Nploc4, Agl, Ubxn1, Parp10, Socs2, Abraxas1, Ank3, Tnip2, Chd1l, Plcg2, Sprtn, Rnf168, Parp2, Vav1, Abraxas2, Phf20l1,
Brcc3, Syt1, Rad23a, Mindy1, Tab3, Ascc2, Tnip1, Dzip3, Ikbke, Nbn, Zbtb1, Ank2, Bag6, Socs7, Eps15, Tom1, Ubac1, Cgas, Ywhag, Zfand6, Zranb1, Sgf29, Htatsf1, Ubqln4, Rnf169,
Ubqln2, Sqstm1, Dnajb2, Lyn, Ep300, Optn, L3mbtl3, Peli2, Uimc1, Prpf8, Faap20, Ubqlnl, Afg2b, Ufd1, Macroh2a1, Tab2, Ubqln1, Topbp1, Rad18, Ptpn6, Atrip, Agap3, Vcp, Os9, Sharpin,
Rnf31, Wdr81, Brcc3dc, Tnip3, Ubqln3, Ikbkg, Rad23b
